FGF3 (Homo sapiens): relations recorded in MSigDB transcription factor motif sets

FGF3 has its expression controlled by HOXA4; MAZ; SP1.